# Van Maldergem syndrome 2

Organism: Homo sapiens
Source: Alliance of Genome Resources disease annotations
Evidence codes: IAGP association of genotype and phenotype; IEA electronic annotation

A Van Malergem syndrome that has material basis in homozygous or compound heterozygous mutation in the FAT4 gene on chromosome 4q28.

Associated genes (1):
- FAT4 (FAT atypical cadherin 4): implicated via orthology, IEA based on ft (Dme) | implicated, IAGP

Identifier: DOID:0080586
Synonyms: VMLDS2
Parent terms: is a Van Maldergem syndrome
